PMC3245506__F3
Homo sapiens, Harmonizome dataset PFOCR Pathway Figure Associations 2023

Network of differentially expressed genes in transgenics at 2 months (parametric and nonparametric approaches) (Pathway Figure Optical Character Recognition, )

Study: PMC3245506
Link: https://pfocr.wikipathways.org/figures/PMC3245506__F3.html
Set type: pathway

Genes (26):
HMGA1, DAB2, EOMES, PSEN2, GZMM, DIRAS3, CD44, MTSS1, CD80, IL2RA, APP, ATF2, NCR1, LTA, CXCR3, ELK1, GHR, PRKCH, FCRLA, TRAF2, FOXP1, HMGCR, B2M, IL18R1, MAX,
IRF1
